Set: CCNT2-AS1
Species: Homo sapiens
Database: Enrichr library lncHUB lncRNA Co-Expression
Set type: genes whose expression correlates most with the named gene across public RNA-seq samples
Resource: https://amp.pharm.mssm.edu/lnchub/

Genes (100):
HAO1, PLGLB2, SDS, LDHD, HPX, PCK2, AIG1, AGXT, GLYATL1, PRODH2, BPHL, SHMT1, MTARC2, ACAA2, PON1, CGREF1, PXMP2, TMEM176B, HPN, PLG, CIDEB, CLYBL, SLC27A2, ACSM2B, DMGDH,
ALDOB, DAO, SERPINF2, EHHADH, CYP4V2, PBLD, TFR2, FMO4, TMEM82, CYP4A22, CYP4F2, SLC27A5, KLKB1, ECHDC3, F9, FTCD, A1CF, HAO2, NR1H4, BHMT, KHK, HGD, RBP5, AGXT2, BHMT2,
ALDH8A1, GAMT, ITIH4, PECR, GLYAT, HAAO, MST1, ABCC6, UGT2B7, SLC38A4, RGN, MTHFS, CPB2, PROZ, FAH, SPRYD4, HMGCL, GPT, BKGD, PCK1, PLGLB1, GLYCTK, CRYZ, UPB1, RBP4,
CYP4A11, PIPOX, ACBD4, AMDHD1, DPYS, C6, ACSM5, ARG1, SARDH, RIDA, F11, PAH, C8B, SLC37A4, APOA5, ACSM2A, PROC, MAT1A, MASP2, NR1I3, ACMSD, CPN2, C8A, ST20-MTHFS, HYAL1
